Transcription factor: HDAC8 (histone deacetylase 8) (part 1 of 2)
Species: Homo sapiens
Database: TFLink, small- and large-scale evidence

Targets (5839):
C1QTNF6, SIRT3, NIBAN2, QKI, ZMAT5, TMED4, ZFYVE1, SRSF4, CDCA4, CGGBP1, ALG2, ACSF2, RGS14, LYPLA1, PSMD5, COX7A2L, SMARCA4, IL5, NEURL2, EIF3B, IRGQ, NOSIP, SNX19, SNX18, NDUFS7,
C22orf46P, FAM161B, WDR83, C1orf50, NUP98, FAM47E, NBEAL2, INTS3, UQCC5, GPBP1, HTATIP2, AGFG2, KIF18B, LRMDA, TNNC1, RSPH6A, AP5S1, GPX5, BTBD19, LATS1, KXD1, SUPT7L, NKG7, KHDC1, SLC25A25,
SERP1, APBB1, AKT3, ZFP69, STARD9, PPP6R3, REV3L, CAPN10, RNF224, FYTTD1, C2CD2L, ZBTB18, KCNG1, RETSAT, PHF20, KNTC1, IGLV6-57, ATRN, STX16-NPEPL1, TRIM39, APOM, ISL2, PKN3, PRPF4, MAF1,
CCDC138, RAB19, LYL1, TRIM27, GOLGA3, HSP90B1, GSTCD, TIMM29, ADIRF, WSB2, ZBTB47, COA5, NADK2, MAPK1, GNAT2, KDM4B, SIVA1, ABHD14B, ABCF1, COP1, PTEN, CCDC191, ATP6V0E2, ZNF785, ZFP36L2,
TNFAIP1, NR6A1, BICD1, GNB1, SNX21, ZNF428, TFAP4, SDE2, ZNF552, BMP2K, CAMK2N1, ZNF527, SNX3, KHDRBS3, AP2A1, EIF3K, PARD6B, FCHSD2, SLC9A8, HPS5, PAN2, FAM131C, PLAAT4, LGALS12, NDC80,
LRTOMT, KHK, EGLN2, SRD5A3, PPP1R12C, KAT6A, ARG2, MTMR4, EP400, HINT3, SMC2, EME1, RPF2, GLG1, BBS2, TMEM169, TLCD3B, SRSF11, NGLY1, MFAP3, RCOR1, PC, ATXN7L2, AGK, BKGD,
EXOC4, G0S2, TOE1, ZC3H4, NUCKS1, LOC440313, BLMH, FCSK, METTL3, ABI2, TRAK2, GCKR, EEA1, DVL2, DTL, EFNA4, HARS2, TNFAIP2, CEP170, PCBP1, TMEM63A, ACOX3, FOXJ1, SETD5, DDX6,
TSN, L3MBTL2, ZNF780A, NXPE3, DISP3, NT5C, B2M, P2RX1, SLC39A3, ZFP91-CNTF, CHERP, APC2, CSF2, PNKD, MAP1S, CCDC71, PIAS3, MUS81, TENT4A, CBFB, FBXO22, AHCY, THAP4, HNRNPAB, CACNA1F,
CDK5, VMA22, POLR2K, UQCRH, MRPL14, IDH3B, FAM133B, PTCD3, LUZP1, SUCLA2, MUC17, KHSRP, PLCG1, CHIC2, IRAK1BP1, EIF2AK1, SCLY, ACCS, TEX10, LYSET, TNRC6B, PVR, NF2, JUND, H2BC9,
CHCHD10, GUSB, SLC35E1, RHBDF1, TAOK2, SMIM29, RNH1, MORN1, C6orf120, RPAIN, AFF4, CAMSAP2, CD63, NEIL3, NDUFS5, TAS1R3, ZYX, SSU72, C2CD2, SMARCAL1, CEP68, TCOF1, SLC16A13, RAB40B, TTC13,
TRMT5, CFL2, ATL1, SCAPER, MBOAT1, SETDB2, TMEM14C, ARL14EP, HIKESHI, ZNF302, KIF3B, PRMT5, ZMYND12, ZNF787, LYPLAL1, JRKL, HYAL2, SLC17A6, ACSL6, SLC25A1, TCEA1, DNAJC11, CTTN, RPLP1, PSMC5,
COMT, DEF6, HSPA4, CCNC, PRDM15, SCT, SLC26A1, CRELD2, PUS7, EGFL7, TBCE, SNTB2, STYXL1, CTSZ, QTMAN, LOC102723971, SMIM13, LENEP, PPP1R21, NTHL1, G2E3, MTHFS, TFPT, IRF6, STPG2,
RAB34, JUN, NSMAF, GPR176, ZAP70, GARS1, RHOT2, SEPTIN5, NES, LEFTY2, ARMC6, AP3S1, FGD4, DIRAS1, UCP3, UQCR10, REV1, H1-10, KIF20A, PLK3, ZNF281, NABP1, RP1L1, RPSA, PDF,
ANGEL2, ZC3H18, RPUSD4, DHX40, PDPK1, ZC3H13, S100A14, FTL, IGSF3, ZDHHC3, KIF1C, TENT5B, LST1, PBK, ZNRF2, CPNE2, CCDC28A-AS1, OTUD3, SLC25A36, KDELR2, NQO1, PNISR, TMSB10, MAP3K14, AFDN,
HSF2BP, ERFL, SUGP1, DTWD2, CTF1, REPIN1, KCTD16, ST6GALNAC4, UTP3, FOXO3, LRIF1, FAM187A, RBKS, RNF207, GCC2, ARL16, PAF1, CHD1, RFXANK, MAMSTR, RABGAP1, ATP6V1G2-DDX39B, AKAP10, LGI4, IFNAR1,
CKS1B, CDK9, SEPSECS, EOGT, SLC38A6, PPIL6, POR, WDR55, MAP7, KLHDC7B, GPATCH3, C20orf96, ALOXE3, AARS1, HSDL1, TMEM208, TMEM106B, CFAP298-TCP10L, LRFN4, UBE2M, CNOT6L, HJV, KRR1, CSTPP1, MED23,
BRD2, C14orf119, AKAP3, C11orf24, GOPC, MRM1, TMEM164, PSD, DDI2, PPIG, PANX1, KCNE3, GSTP1, EXOSC4, RAC3, LRRC74B, CYCS, SETD2, TRAF6, SLC29A3, HCFC1R1, RAB40C, PPP6R1, RICTOR, ABHD17A,
ID1, PSCA, GLB1, C6orf62, DENND6A, UQCRQ, AAR2, SYS1-DBNDD2, LRBA, ADAM19, ENG, PARN, LYPLA2, RPS14, ZNF629, THNSL1, CACYBP, ABCA7, NUP210, DSCAML1, CIAO3, ZNF668, ZNF134, MYO19, SDF2,
ELF2, TTYH2, SNN, CNOT12, DDX59, ZNF324, VPS16, PABPC1, VASP, ZNF664, POLH, NFKBID, DEXI, SEPHS1, RNF41, TMEM165, RECQL5, HOXB6, MAP1A, RPL36A, CIAPIN1, SETX, ATF7IP2, GOT2, FAM204A,
EIF4G3, HIRIP3, PCMTD2, AXIN1, BMP8B, UBL5, TMEM222, HNRNPUL2, SACK1D, SMDT1, PTCD2, TRIM58, EXOC1, TMEM39A, VEZT, RSBN1, KIAA2013, RBM26, TUBGCP3, CENPS-CORT, RPS6, SOCS7, MED15, RIOK2, EIF5,
AURKC, SH2D6, KCNJ6, GTF3A, TIGD3, ALG5, SERINC3, NCR1, CCRL2, TRIM17, RBMX2, PUM2, TAF6L, CAGE1, TOR2A, PSMG3, ADAMTS7, MAEA, PRTFDC1, TTC14, ARV1, WBP1L, SOST, SLC33A1, ACBD4,
CSTF2, RESF1, KCNMB4, SLBP, INTS5, GEMIN7, ZNF518B, SCAF4, GPATCH4, TIMP1, VPS13B, IKZF1, IFIH1, NOL9, RFX1, DNAJC25, ACHE, H2AC6, SBK3, CACTIN, WWC2, PUM3, MRPL58, CHD9, TMEM70,
CFAP107, COQ4, C2orf69, BCOR, RPL37, PTK7, COQ6, MICOS10, AHCYL2, BTBD9, USP3, PNPLA4, HNRNPK, IER5L, COX5B, LZTR1, C10orf71, ZNF32, NCDN, ETFB, CBX3, GTF2IRD1, ZNF513, ARL6IP4, SAP130,
IRAK4, PDZD7, BAD, JMJD6, LYRM4, ASPH, P2RY1, CAND1, GSK3A, RAB8A, HYOU1, TANGO2, RBM4B, SNCG, MT2A, RCSD1, TOMM6, MTX3, EIF3D, TSPAN31, ANKLE2, LBHD1, SLC23A1, QTGAL, ECHDC1,
CORO6, TK1, TMEM179B, EFCAB10, RSL1D1, CDHR2, NUDT18, MTHFSD, TSLIG2, SIRT5, ALDOA, ZNF772, CCDC28B, ZNF354A, DDX50, NOCT, SEC24C, PRDM1, RPS10, ARPC5L, PPP1R12B, HOMER1, CSF3, FOS, CRTC1,
MBD6, CHIT1, ELMOD3, NDUFS3, NR2C2AP, ABCC5, FAM149B1, B3GALNT2, CABLES2, BTG2, ADAMTS3, PLA2G4C, TMEM182, RNF213, SLC35A2, CEP95, ANXA11, MICOS10-NBL1, TIMM8A, NDUFB9, MAP3K5, TRIM25, CIMAP3, CYP11A1, TAF5L,
C5orf24, SUDS3, CNOT3, P4HA1, CPSF7, ANKRD42, SHARPIN, ZKSCAN8, SRXN1, CCDC88C, ESYT2, ZNF511-PRAP1, MYO18A, KRI1, TSNAXIP1, PYCR2, MAU2, SERPINE1, ZFAND5, NOC4L, NEMP1, LSM4, DNAAF5, ZFYVE27, MRPS12,
SCG3, SH2B1, PTBP1, FDX2, CDC42BPA, STAG3, SCAF8, GNL3, TUBG2, ALG1, RFX3, CWC27, KIF2A, GALR2, MAP7D1, MYO6, STRBP, PLXNB3, PNRC2, PHLDA2, APBB3, SON, HOOK3, DNM1, THUMPD3,
FHIP1B, NTAQ1, DIDO1, IGHE, ASH2L, KIF5A, ESCO1, ELF4, SLC27A2, ZMYND11, SSBP1, CLMB, PTPN18, NCKAP5L, SLC29A1, RELL2, HBZ, SPATA2, POP7, UNC13D, RBM18, COL13A1, CIMIP5, PEX26, DTYMK,
FAM13A, TSSC4, TDRD7, NPW, CARHSP1, GABARAP, IGSF22, FRMD8, TMEM68, PGS1, PPP1R18, LPCAT4, FKBP7, NADK, RABGGTA, RAD9A, AGAP3, MPC1, URB2, UNC5B, RNASE11, DTD1, PACSIN1, PIWIL4, NDUFB10,
IGLV11-55, TNFRSF8, CILP, TMEM151A, SMAP1, NENF, MARCHF6, HOXB3, TTC38, PHACTR4, EHBP1L1, ERP29, INCA1, ZBTB37, TRIB3, ZCWPW2, ALG11, PCYT1A, COMMD2, PCSK7, ZNF48, MET, JMJD1C, SYTL1, PGAP2,
POLG, EXOC3, ASRGL1, DPM2, CCDC117, TMEM127, PRKCI, KIAA1958, SEH1L, ZNF169, PCBD2, TULP2, MZF1, ZNF530, ZNF280D, HSPA1B, NAP1L4, MATN4, ATP6AP1, YWHAG, SGSM2, NADSYN1, RGS2, GABARAPL2, DENND6B,
CCDC25, ZNF558, CNP, SNAI1, ZNF175, RPS16, MAP2K7, TBL1X, UCP2, KLHL2, CERS2, DDOST, FAM227B, ADHFE1, COX18, PWWP2B, COX17, CEP44, TMEM268, ZNF581, TXNDC11, CDHR3, HLTF, UFSP1, TNKS,
SRGAP3, CHLSN, GCSH, HBQ1, FTSJ1, EDC4, TBC1D2, SACK1A, BAP18, SLC39A7, NCR3, ZNF143, MBTD1, ZNF3, NFYB, SMIM8, ZC3H10, PNO1, FBXL8, QSOX1, TUT1, SNX25, KLHL27, B4GAT1, SRF,
POLE2, IL6ST, CD22, GANAB, TMEM145, ZNF180, ZNHIT1, RUBCN, UNC13A, VPS45, CLP1, SCFD2, CDC7, PDE8A, GUCD1, NDUFAF7, KLHL7, ABCB8, METTL4, MKRN2, EWSR1, ACOX1, HMG20A, PLD1, ABHD11,
GGA1, NECTIN2, SMS, FNBP4, HSPA12B, NTAN1, ZNF830, SLC35D1, CAPN15, UPK2, HRAS, KMT5C, CES2, LOC112694756, HESX1, ACSM4, CSTF2T, DCAF10, WDR45B, DAGLB, SYNC, SYK, CSAD, MYSM1, CHST2,
CKLF, PEBP4, USP48, MVK, TMEM35B, FAM228B, DERL3, BTF3L4, SLC1A5, KHDRBS1, H2AC4, KDM7A, BLOC1S6, GPS1, CRADD, AKR1A1, HSPA13, SMARCB1, SMIM10, UBR4, EIF1B, TMEM106C, LRRC8D, UBE2F-SCLY, RSL24D1,
RGP1, REEP5, NEDD8, OAZ1, CBX5, LPAR5, PDE6G, TRIP13, MROH1, BRD8, ZNF839, EIF6, ICAM5, ATP6V1C1, HMMR, UNC50, MROH6, OR2V1, SNX6, MYL6B, SELENOW, MBOAT7, CASP3, REXO5, DRG2,
NAALADL1, RPL6, JARID2, CAPN2, FAAP20, ALKBH1, TSPAN4, HNRNPR, AARSD1, RMI1, ANO10, MORC2, CHMP3, DHRS13, H6PD, FLYWCH1, USP15, RNF217, BTBD1, TANGO6, RPS8, CCHCR1, DGKE, ENTR1, KLHL36,
TPR, TBC1D7, GTF3C6, TRAJ7, CD58, DYRK1A, PLEKHM3, LAMTOR5, CRAMP1, DRC9, NUP214, TIGD7, AVPI1, MRPS23, UBC, EPB41, THOC2, PCSK4, TNPO3, SLC25A13, CCDC126, SPTBN5, SLC41A2, MRPL55, LYSMD1,
ASB7, TAL1, SESN2, TSNAX, MAP1LC3B, KBTBD8, PPM1F, DCLRE1A, MAPK8IP2, DDX28, CFAP20, KRTAP2-3, WDR38, RIPK1, DHX15, EXOC3L2, ZBTB48, SMPD1, KCTD7, FBXW5, GIN1, SHLD1, ASF1B, KIF17, PPP5D1P,
POLR3B, SMIM30, METTL18, GRM8, CPNE7, TTI1, CCNL1, PRDX5, NSMF, AASDH, TAX1BP3, STAT3, TMEM245, PAQR4, SMG5, GMDS, HBM, ZFHX2, ZNF146, TMPPE, GLT8D2, MLEC, RSPH1, NUB1, MAPKAPK3,
AAAS, ATP6V0B, ING4, HMBOX1, ZNF296, DNLZ, ZNF423, SERINC4, GPR21, PLSCR3, SLTM, PWP1, ANAPC16, EIF3J, RPP40, CTDNEP1, GBA2, TSPAN32, TAP1, IPPK, TXNRD2, SLC66A1, NXPH1, HELB, UBE2J1,
FBXO6, CNOT11, DLAT, RPL9, PLAG1, NT5DC3, NEIL2, GATAD1, MAD2L1, MSH5, TMEM116, QSER1, PIH1D2, SPRTN, TMEM9, PCCA, NT5DC2, EXD1, TMEM131, HMGN1, MOSPD3, MCF2L2, GTF2H1, RANBP3, DDX41,
LRWD1, MAGEA8, MCOLN1, TRAPPC1, SMCO4, AP3B1, NFE2L3, IBTK, MBD3L1, NIPAL3, UQCC4, ILRUN, PHF23, PRR7, CACUL1, ZFYVE19, LBX2, TPRKB, WFIKKN1, GRAMD1A, MRPS28, NDUFC2, CCNE1, HNRNPA0, ANKRD40,
ZNF557, PSIP1, ZNF821, AMBRA1, STAT5A, RCOR2, TAPBP, DRGX, HADHA, HDGF, CLPB, H2BC15, RPL28, ZDHHC8, NETO2, TSLIG3C, POGLUT2, CHI3L2, AGTRAP, SPPL2B, CEP162, ERCC6L2, AP2B1, DHRSX, SOD1,
RTL10, ZBTB6, TMCO1, ZDHHC5, PPIL4, PET117, LHPP, ATP13A1, PAXBP1, SREBF2, STAG1, SPMIP3, TSPO, RPL36A-HNRNPH2, NOD1, CENPM, MAP3K4, INO80E, RPS12, MLXIP, CHTF8, ZNF891, IFI35, MAFG, CLTB,
SPAG4, BCAS2, C2, TM9SF3, DUSP14, R3HDM1, EI24, ZNF239, PRELID2, PTPN6, PGBD5, PGBD2, STOML2, FNIP1, CC2D2B, CDC42BPG, RIOX1, SSBP4, HEBP2, MINDY4, CHMP4C, RIN1, TEC, SOCS4, TSPAN1,
AP4E1, PDCD6, HMGXB4, TRPV2, APOBR, RIC8A, UNK, SLC5A11, SAMD4A, LRRC8C, C19orf25, SKA3, SNAPC4, NBL1, MTHFD2, LPCAT1, SNX29, EXOC7, CYB5B, RABGGTB, NFE2, SLC25A43, ALYREF, DUSP13B, CEP350,
CD3G, ZNF75D, CCN1, FBH1, PPP3CA, TRIM14, PRRC1, FECH, CLIC3, ETS2, TEAD3, TPMT, METTL25B, ZNF639, RAB3A, NDUFA5, IGLC7, NYAP1, KPTN, ZNF426, SNPH, DNAJA2, DNAJC25-GNG10, GPR137, NUPR1,
TARBP1, MRPS33, LONP2, CLK3, SAE1, PSEN2, COXFA4, ZP3, C9orf43, NIPBL, STRIP1, ATP6V1F, CYBA, KDM5B, TRAF7, SESN1, POLR2I, TRAPPC12, SNRPD1, ZNF687, DPP8, GPN2, PSTK, GGCT, OTUD1,
TBXA2R, RPL26, DCAF7, FAABTP, SLC35F5, PDCD4, RPL23, CEP290, TTC7A, UBE2D1, KCTD14, ISG15, F2RL3, SDCCAG8, RPF1, CERS1, DPY30, SOCS5, NXT1, PTP4A2, IST1, HPS1, IL17RC, CALML6, ARID3A,
ACAA2, MEX3B, ATG101, RGS10, CENPA, RPS13, NDUFV1, EEIG1, FAM174A, CDC42EP2, HACL2, NRF1, CUL7, DTNBP1, TUBGCP2, ST6GALNAC1, RNF220, CPSF2, PDHA1, MRPS7, LATS2, DNAJC27, MPHOSPH8, STXBP5, CLCN3,
PTPN4, VAPA, REST, TASOR2, KIF14, ABCG4, PNPO, SCAF1, DCAF6, PATL2, CXorf65, MLF2, TBX1, TESK2, ARF1, TDG, PPAN, SOX18, TMEM131L, PMVK, DSTYK, IQCE, M6PR, GNAZ, MRPL9,
TBC1D32, RTEL1, RANBP9, HNRNPUL2-BSCL2, TYK2, AFG2A, NUDT22, SFT2D2, SF3A2, PLEKHB1, LRRC24, PAXX, MAP3K10, SLC27A4, RNF6, MAPK8, MCM9, RHBDL1, TUFT1, CDC45, TXN, TBC1D8, WDR5, BTBD10, SLC38A5,
LRP2BP, CABIN1, FTH1, SNRPA1, POMK, ARL2-SNX15, PRDX6, WDR87, SLC25A42, VSTM2L, GLUD1, MAPK13, ELP1, TBC1D10B, POFUT1, RITA1, APIP, LRP3, SUV39H2, NTPCR, POGLUT3, MANBAL, THUMPD2, HBP1, FZD1,
EMC7, VEGFA, VTI1A, ATP5IF1, RANGAP1, SCAMP3, CCDC6, ST3GAL4, GSR, STX2, LRRC75A, CAMSAP1, NDUFA7, NEBL, SHISA4, SLC35F6, EVA1B, HILPDA, ABLIM2, LZIC, AFG1L, WDR81, TMUB1, TUBB4A, ATP8A1,
CXCL2, PRR16, TPD52L2, FLYWCH2, MFN2, MFN1, PIERCE1, RIMOC1, AHCYL1, CDK12, UBE2B, TTC3, TUBB4B, CEP120, MRPL11, FANCE, SQLE, PPT2, DCAF12, MAPK8IP3, IL23A, MRPL42, RAB5IF, LAPTM4A, NUP188,
PGBD3, KSR1, BAX, SPTBN4, KCTD15, RMC1, APAF1, CEP70, DGCR2, LRRC56, LHX4, COMMD9, MTF2, GEMIN6, STK26, TIMM22, PTGES3L, PCMTD1, SP5, ZNF337, DNPH1, PLEKHA3, C5orf47, ZSWIM9, PARD3B,
SLC2A4, NCAPG2, SNRPD3, H4C1, SIGMAR1, AP4B1, DELE1, BLOC1S4, LDHA, INO80C, FCHO2, TCF7L1, ATP11B, C14orf93, ARL8A, TSC22D4, SFT2D3, ZNF181, NMNAT1, BLACE, IFT56, NUTM1, TRPC4AP, PTS, KCNK2,
CD68, PPIE, WDR73, SEC14L1, DNAJC24, HSD17B8, ABCC4, SYCN, EFTUD2, COLGALT2, GDPGP1, MYO9B, TPRG1L, CDKL3, NFKBIB, MANEAL, AZIN2, INTS9, NFYA, CCDC32, ZNF2, ACOT8, MBOAT2, TTC4, CDC25A,
NANOS3, MLX, ZNF276, RGS16, MFAP1, HES2, EIF2B5, PON2, SMC5, PCNT, RTEL1-TNFRSF6B, CYB561D2, ORMDL3, BCL2L13, MRPL18, EPC2, IKBKG, TEX15, PRPF31, CTNS, RUNDC1, CYRIB, P2RX6, TMEM248, TRIM45,
CCDC50, CHPF2, SAR1A, DAP, L3HYPDH, KCTD21, PUM1, ZNF540, ARHGAP22, SUPT4H1, ZBTB2, TRAIP, ARHGEF11, H2AC25, MYD88, TMEM238, SMG7, STK16, IGSF8, SPPL2A, ACER3, SLIRP, USP24, CIAO2B, HDAC7,
FLOT1, MLLT6, IQANK1, KNOP1, SNX15, GIMAP8, UBE2F, POLR2M, PRIMPOL, KCTD11, NFATC2IP, CALM3, RNF214, RABL6, ATP2A3, SLC35B4, KMT5B, DPH5, PGAM2, ZNF598, SCO2, ANO8, NR4A2, ZFP37, OSTF1,
AFG2B, LIN7B, FERMT3, ZNF501, ERAL1, OGFOD3, LCN12, CDC37, CALM2, RAB21, VARS1, THAP7, PHF6, LNPEP, SYF2, MAP2K5, HM13, SLC25A32, UBXN4, NAXD, TMEM204, ZHX1-C8orf76, RPP14, C19orf73, UQCC3,
VPS25, SIRT2, CEP152, DENND1B, ITPKC, EXOC6, WDR53, PIK3C2B, CPSF3, MIGA1, GCHFR, HTATSF1, HAPSTR1, C7orf25, FSAF1, JMJD8, LZTS3, PPFIBP2, CARD19, RALGPS2, ZFP91, ARVCF, OPN4, F11R, GYS1,
GAPDH, TSC22D1, TMBIM6, TOMM40L, MTA1, PDE4A, CCDC174, AP1G1, NOP53, CLSTN1, TRIM66, NKRF, C20orf144, BOLA3, ARMC5, POLE4, PPA1, TSNARE1, TMEM43, CDCA3, FLNC, FAM174B, RBL1, IDI1, DNAJA3,
ATP5ME, ABCA2, GABRE, IGLV3-21, EDF1, SLC2A1, XK, PTRHD1, RAB32, WSB1, MUTYH, NR0B2, PACC1, FIBCD1, TRIM44, HTR5A, ADAMTS6, ZC3HAV1, SEC24B, CDPF1, PACS1, EHMT2, MESP2, BSND, SETD9,
PUDP, HMGCS1, KDM4D, FRS3, ATAD2, SCRN3, GOLIM4, ARGLU1, ORAI2, PHF3, KIFC2, LAMP2, PINLYP, SLC50A1, RAB6A, HEATR3, NEK2, ACY1, ORAI1, RNF38, TACC3, ZNF485, TRIP10, SH3GLB1, LRRC58,
PRELID3A, ZNF449, GAPVD1, COPS2, PNPLA7, SYNCRIP, GPR3, FBXO32, SIK3, CFAP97, GPR160, SLC25A33, C8orf74, PRICKLE3, ZSWIM8, SNRPB2, NCOA4, ERG28, ALKBH6, GATM, CDKN2D, TMEM60, SEPTIN12, AP5B1, ITGB8,
SNUPN, FOXM1, EEF1AKMT2, TBC1D13, XPO5, NDUFS2, CCNI, ZNF783, SUPV3L1, SEPTIN11, TOP2B, TET3, UBTD2, TBC1D10C, DENND5A, PLEKHG2, NECAB3, WBP1, WFDC3, TEX19, NCOA2, VEGFB, HACD2, CDKN2AIP, RGL2,
DYNC1LI1, AFMID, PIGW, FUT4, UCK1, QRSL1, PKLR, TTC17, USP9X, DCXR, ERCC6, CHD7, SFXN2, BLVRA, SMARCC1, ANKRD39, ELP6, LMBR1, GZF1, RDH10, SEPTIN7, SGPL1, EIF4A3, CRLF3, COQ9,
FBL, CS, MADCAM1, MCM3AP, SLC25A14, ARHGAP18, CTDSPL, CRPPA, JUNB, ELOA, SMARCE1, CREBBP, CLTCL1, TP53INP1, FAM174C, MCL1, PEX11B, ERCC8, NDUFA10, CELSR2, NME3, IVNS1ABP, GK5, ISYNA1, B9D2,
VPS35L, KLF1, TRPM4, EHD4, FAM91A1, EFCAB12, EXOSC3, AJUBA, ADAMTSL4, THTPA, TCF19, MLYCD, CRY1, IL17RA, SPAG7, OR6J1, CASC3, PAFAH2, FGGY, ZKSCAN4, ZBTB42, C2orf68, AGER, NOAZFP, FAH,
C2CD5, RANBP1, NFATC3, CEP55, HOMER2, SRM, ATPSCKMT, DCLRE1B, HMOX2, ERI2, ZNF212, SEC24A, YARS2, SNRPB, YIF1A, LARP1B, VMA21, VANGL1, NHERF1, PRPF40A, PNMT, ZSCAN32, DUSP5, ELF1, BBS1,
NDUFC2-KCTD14, RNF215, MEAF6, PPID, KCNH3, GDPD3, LRRC47, TSPAN18, ADAT3, ERC1, ZNF440, DNAAF1, DPH2, RPS19, ZNF250, SEMA4B, MAN1A2, LMAN2, DCUN1D3, PTGER1, TIGD5, SLC7A6OS, ACBD6, SRSF2, SSR4,
PRRT1, CISD3, MAP4K1, EIF3L, POLR3A, HYAL3, POLE3, HUS1, EXD2, TMIE, DEDD, CNKSR3, SEMA7A, CEP78, CBFA2T3, PBXIP1, SLC6A19, C12orf57, TBCEL, TSEN54, CALR, MAPKAPK5, TLN2, UBE4B, MGME1,
SETD1B, DOCK8, CSKMT, TMEM170B, EFCAB11, SMAD2, VAMP1, EXO5, OTULIN, MTRF1L, GMIP, CHTOP, WASHC4, FASTKD3, NUP160, ESPN, GTPBP2, NHLRC4, STRN, RBMXL1, MYO7A, WDR62, PRP4K, NDUFS4, FXYD7,
ZNF219, PDS5A, GTF2H3, CNBD2, EBPL, IFT20, ZNF322, ITPK1, LENG1, ANAPC2, ETFA, ZNF408, BRK1, OTUD7B, YLPM1, H2BC21, LIN28A, STKLD1, MPND, SREK1IP1, BET1L, ZFPM2, POLR3D, TARS3, TRAPPC5,
GCH1, MYO18B, ZNF592, NEK8, AIRIM, LRRC45, TMA7, IGFBP4, ATP5MF-PTCD1, SIX5, BORCS5, DIS3L, TUT4, PSPH, TRIM56, S100A1, APOA5, APPL1, STT3B, ERI1, SEC61A2, ACAA1, UBE3C, CDK4, NUDT3,
NUDCD2, PDE3B, FCMR, UTP14A, NR2F6, MACO1, STOM, CPEB4, ZNF174, MTTP, CTBP1, KCTD10, JOSD1, VPS26C, SH2B3, CIZ1, ZCCHC8, UTP25, CPTP, NUDT9, GSPT1, CD46, PUF60, NFKBIL1, FBF1,
MAPDA, FUS, KCNH4, UPP1, WDR45, CRTC2, SH3PXD2B, CENPP, MAPKAP1, BLTP1, LEO1, RRP9, TMEM267, TRIM28, SART3, SLC5A6, MAML3, ERMARD, LRRC8A, SCAND3, EIF2B4, TOR1A, RAB35, TTC22, STRA8,
CAPRIN2, N4BP2, ANO6, ABHD16A, KRCC1, CATSPER4, TAF11, TP53BP1, CHMP4B, SYT7, RPL12, CHRAC1, ZBTB14, CDAN1, EGLN3, TXLNA, RBM15B, APOC2, ENDOD1, SETD6, MEX3D, UBE2H, ADAT2, ECM1, TEX22,
AFG3L2, PRRT2, GPR35, ENKD1, RGS9BP, RNF145, CALU, SGMS1, HKDC1, SP1, RNASEK-C17orf49, RPIA, AGPAT1, ZDHHC9, RXFP4, MAN2C1, ABHD18, ZBTB41, MRPL17, CCDC97, TRAM2, RHEB, PPP2R3C, RBM45, FYCO1,
FITM2, LCA5, CISD1, NAB2, BCAT1, MTREX, NACAD, POGLUT1, NTRK1, IRF2BPL, TPST1, CHTF18, NOL11, HMCN1, ZSCAN30, KTI12, SERINC5, TMEM223, PSMB10, DDIT4, PRSS8, CCDC171, SNRPA, ADORA2B, ADGRB3,
SLC4A2, AKR7A2, RANBP2, TTF1, KLHDC10, ERO1B, FBXL19, PHKA2, CLDN5, MTERF2, RING1, GMPPB, EXOC8, RNF121, MIGA2, MRPL34, TIMM13, LAS1L, NOXO1, ATP1B1, ZBED8L, MRGBP, PPP1R3D, CKLF-CMTM1, LSM11,
TEX261, RBSN, LSM14B, HHATL, BOD1, P3H3, CHCHD4, ATP23, SCLT1, PLCH1, RNF19B, CIMAP1C, POGZ, NLE1, DGLUCY, DLX4, UHMK1, NAE1, RPN1, ADIPOR1, ZNF638, PMPCA, RTBDN, MAN2B2, ZNF707,
ZNF263, PPFIA1, HMBS, CIRBP, DDX19B, CBARP, CITED4, RNF44, C2orf92, RHOT1, SLC25A10, ZFP82, COQ5, DPP7, BSG, PTPA, PJVK, ARL15, SIL1, SPCS2, SYNRG, CD164L2, MAGI3, DRAP1, NAA80,
MICAL3, RSAD2, PEX14, HECA, EIF2B3, MDH2, FAF2, NDUFAF1, ARL3, PRKACA, TMCO6, KCNMB3, LSM2, HSPB6, TXNDC16, RNF141, RRM2, SLCO3A1, TXNIP, MYLIP, ATRIP, SNRK, MPZL3, LEMD2, ZNF710,
CD2BP2, RPS15A, CEP63, NECAP2, GNB1L, NSUN4, TACO1, DMTF1, NHSL3, ZNHIT6, RPL32, STAR, SPAG9, DHX9, FBXL12, THAP11, TUBB3, DUSP19, BCAT2, SLC67A1, NT5DC4, PSMA5, SH3GL1, ICAM1, APBA3,
AGL, GALK2, CD59, GFY, ATP5F1B, MRPL10, MAPKBP1, VSIG10L, BICRA, DPP3, CORO1C, NIN, RBM42, IL27RA, ZNF646, LTV1, STAM, INAFM1, S100A2, TSEN34, PIP5KL1, CD320, MSR1, GMPS, SOCS1,
ASCC3, ISCA2, PDE12, INTS15, GORASP2, NEK9, CTU2, CEP83, LHFPL5, PTCD1, NDUFAB1, PAICS, ZNF280B, FAM76A, ATP6V0C, DCPS, SMIM15, AMACR, FNDC4, TPGS2, HTRA2, REXO4, RWDD3, COPG2, NAA15,
ZNF837, DDX21, NUS1, UBL7, HARBI1, PPP2R5D, ALG14, TSPYL1, ZDHHC16, ADCY7, SDHD, ATG14, TAF10, STAG2, YPEL1, SWSAP1, ZNF367, B4GALT1, MDM4, HNRNPF, PEX6, FMO5, POLR2E, ACADM, DEPDC7,
PERM1, INVS, LTO1, KEAP1, SERTAD1, ASXL2, TSPAN10, SDHAF1, CHMP1A, EPS8L2, ARFGEF2, GORAB, DUS3L, RNMT, EEF1AKMT4-ECE2, TMC8, CBX6, ANKIB1, MPHOSPH6, PPP1R15A, UPF1, ULK1, CYB5R5, ILK, YBX1,
BLOC1S5-TXNDC5, PSMG1, ADAMTS14, MTPN, SOCS3, CBLN3, THUMPD1, RND2, BRMS1, ERCC6L, CLASP1, DIPK1B, ZBTB1, IFRD1, OXSR1, PROKR1, EID2, C1orf53, MAN1B1, TNPO1, EXOSC6, FNDC3A, ZNF736, E2F3, TSLIG1,
SRD5A1, PSME4, FOXL2, UBAP2L, FAM193A, METTL26, GATAD2A, SEMA5B, MCPH1, RNF130, IPO9, TMEM87A, TCEANC2, ARB2A, VPS51, ZNF397, DNAJB5, MRPL12, CSNK2B, SLC9B1, TUFM, TREML2, CCDC107, PHTF2, PSMC3,
SYT5, MEGF9, MYL9, ZMIZ1, PRDM4, TIGD2, SRSF6, TCTN1, ENTPD3, LINC03040, APRT, PRR12, UBE2Q2, SELENOH, TCF23, MCRIP2, HEATR1, MAN2A1, BHLHE40, GOLGA2, PHB2, TRIO, RAP2B, RNF157, DYNLL1,
MFGE8, AZU1, ARL6IP1, RPS6KC1, DCP1B, IDE, MRPL2, MRPL13, RUVBL2, RPP38, CBLIF, RAB5A, PAAT, SQSTM1, SLC26A2, IRAK1, KCNQ4, MAPK9, BICRAL, KCNA7, SMAGP, SLC33A2, TST, USE1, H1-0,
MVD, PARK7, POLDIP3, ZNF274, ARPC4, DGKD, MRPL20, TMED2, ITGAV, ZGPAT, FICD, SOFU1, RBM28, PDCD1, RBM4, FLII, ATF5, DDR1, RNPEPL1, NDUFB1, ZDHHC14, COMMD1, RNF149, HMX3, CLDN6,
PIR, NUAK2, LTN1, OAS3, BCCIP, PGP, HSPB7, SEPHS2, RPRD1B, NAPEPLD, MPIG6B, PNPLA1, ZBTB17, TOMM20L, GNPTG, PRKRA, AARS2, PSMB1, EFNA1, ZNF653, PTPN23, GATA1, ANLN, KDM3A, BMPR1A,
DHPS, AZI2, GIMAP2, ANKRD13A, SNRPF, ZNF790, BTNL9, LRATD2, GALNT11, TOR1AIP1, CNIH1, LUC7L3, CCDC90B, EDEM3, DLL3, GTF3C4, IQGAP3, DNAJC13, SLC39A6, TRIM24, GIT2, CDC50A, AP5Z1, LETMD1, KATNAL1,
CLIP3, TCP11L2, PPCDC, SIN3A, ZNF184, KIFBP, AUP1, MECP2, MARCHF8, FNBP1, DRAM2, PPIF, ATF4, HNRNPLL, EHMT1, CPEB2, COPS6, NUP93, UBE2D3, LTAP1, NUDCD3, KAT5, C3orf38, KLF16, ARRDC3,
GABPB2, ARPC1B, RAI14, EXOC3L4, PPP1R8, TMSB4X, WDR77, RCC2, TMEM18, OLA1, BNIP3L, BBS10, BUB1B, AURKAIP1, EPB41L4B, ERGIC3, RPL41, PIP4K2C, LURAP1, MND1, KLHL18, SECISBP2, RAB18, MRM2, MVB12A,
TTC16, ZNF879, MED8, C19orf38, NDUFAF5, C3orf86P, LAPTM5, PIGQ, TMEM69, KCTD20, DIABLO, MED11, ZNF223, ART5, GNS, TRIB1, TGFBR1, PPM1H, SUGT1, BECN1, GEMIN5, FKBP9, ARFGAP2, NUDT15, RRP8,
HERPUD1, DENND4A, IGF2BP2, LSM7, MAT2A, TAF12, IFT70B, MAPK1IP1L, LRIG2, PIK3C2A, LUC7L2, MTFP1, IER5, CLEC16A, USP4, UBE3D, PPP1R9B, ELAPOR1, C1orf159, DHX30, CHGB, DR1, RINL, TRIR, THRAP3,
RPS18, MR1, GPRC5B, KRTAP10-6, NPAS1, KREMEN1, ITGA5, GLI4, VCL, C17orf100, ARMC10, FBXO45, DYNC1LI2, MCMBP, ADAM15, PDSS1, EIF2B1, DALRD3, AGO3, KIAA0586, FOLR3, ZNF678, GATA5, SLC60A2, NSDHL,
SS18L1, RPS27, RACK1, CCDC106, AURKB, EEF1A1, TIFA, INAFM2, ZBED1, DKKL1, UTP23, CLOCK, NOC3L, KIAA0319L, BMP8A, METTL13, ZBED5, ACVR2A, ZNF497, IKBKE, FHIP1A, CARINH, CORO7, DEPDC1B, AP3B2,
NOA1, C11orf96, CDNF, EEF2, DYNLT4, DDRGK1, PPFIA3, ERRFI1, ANKRD16, PEF1, NTMT1, SLC75A1, ZBTB3, ZKSCAN2, UBE2V2, MRPL54, LAMTOR4, GNPDA1, HSD11B1L, BCS1L, ANKS1A, RPL8, CD82, METTL5, MORC3,
XTBD1, ARHGAP26, PIGV, SKI, ZNF436, FTCD, HSPA8, ERP44, HAGH, ESD, TMEM117, DGCR8, RIC8B, TYW5, DNM1L, TSTD2, ANTXRL, C1orf174, LRP2, ARHGEF12, PALM, USP39, CCDC116, ANKRD46, ANKHD1,
PPT1, IBA57, PIGZ, CKS2, LAX1, C8G, HMGN4, C8orf76, SHMT2, MC1R, AOPEP, IL40, NCOR2, CATSPERD, LIMA1, RFC2, TMED10, HNRNPDL, ZNF226, GTF2I, KREMEN2, TFRC, TM2D3, NSL1, MAP3K8,
RAD52, PTK6, DIXDC1, ARF5, ZNF425, TULP3, EXOSC9, C1QTNF2, HPCAL1, IREB2, ARHGAP28, MIDN, HIGD2A, EIF4H, HIBADH, PPP2R3B, CREM, THOC1, CECR2, YIF1B, OSMR, SNX27, RILPL2, ANAPC11, EFHC1,
SLC16A5, MARK3, RPL10A, MACROH2A1, DDX10, BRAP, TAOK1, TASOR, NISCH, ALKBH3, PPP5C, PANK3, ME1, DDX46, MATCAP2, GADD45GIP1, SAR1B, PSMA4, USP5, DDX31, SP3, YES1, TFAM, PPP1R11, ATP5F1D,
MRFAP1L1, TRAPPC14, MTHFD1L, STK40, TMEM181, FEM1A, NOC2L, ANKRD63, ACKR1, PURA, CITED2, COA3, SLC25A45, FAU, LTBP3, NEMP2, SHROOM1, TNIP2, KRTAP2-4, WRNIP1, UBE2Z, ZNF83, MUL1, GTSE1, DCTN2,
MFSD8, RNPS1, FBXO30, SCRIB, TERF2IP, DUSP10, ZNF121, RPL31, MBD1, GINM1, PCSK9, SLC25A27, EFHB, CFAP184, PLOD1, CELF1, AVP, GOT1, DUSP12, SSNA1, TFDP1, PABPN1, DERPC, TOR1B, CDCA7,
HOXB4, EMC2, MNMIP1, TATDN3, ARRB1, PRIM1, RASSF7, AKR1D1, CYREN, ALAS1, SART1, COG4, WDR18, AGPAT2, LMO4, APEH, FKBP10, SDHAF2, H2AC11, NCBP2, ZNF354B, YAE1, SLC24A1, EEPD1, DAXX,
SLC12A6, BUB1, CREBL2, EGR3, DCTPP1, KIF3C, TESK1, MDM2, TELO2, LRRC41, VIPAS39, MDK, CHCT1, MTR, TSLIG3B, TIPRL, TRIM7, USP10, AP2S1, GANC, CCNL2, AP4M1, BTF3, MASTL, PSMD7,
SRRM5, DOK1, GRWD1, ANKRD45, MED13, PKNOX1, REEP3, TBC1D31, ORC5, ARL1, WDR48, ABHD5, MICALL1, CIRSR, CYB5D2, CLCN2, TNFRSF1B, CHAC1, SFTPA1, TRIM41, HNRNPA1, DDX19A, CREB3L3, MRPS31, WWOX
